# copper ion transmembrane transporter activity

Organism: Saccharomyces cerevisiae S288C
Source: Gene Ontology annotations
Aspect: molecular function
Evidence codes: IBA biological aspect of ancestor; IDA direct assay; IEA electronic annotation; IGI genetic interaction; IMP mutant phenotype

Enables the transfer of copper (Cu) ions from one side of a membrane to the other.

Genes annotated directly (5):
- CTR3 (high-affinity Cu transporter CTR3): enables, IDA PMID:10924521; IEA; IBA
- PIC2 (Cu/Pi carrier): enables, IDA PMID:23846699
- CTR2 (low-affinity Cu transporter): enables, IMP PMID:11523804; IGI with UniProtKB:Q39065 PMID:7499355; IEA; IBA
- FET4 (Fet4p): enables, IDA PMID:11023834; IMP PMID:11023834
- CTR1 (high-affinity Cu transporter CTR1): enables, IMP PMID:7929270; IEA; IBA

Further genes annotated to more specific terms (1):
- CCC2 (Cu(2+)-transporting P-type ATPase CCC2)

Identifier: GO:0005375
Parent terms: is a transition metal ion transmembrane transporter activity
Child terms with annotated genes: P-type monovalent copper transporter activity (1)
